Awakening Epilepsy
Homo sapiens, DisGeNET, all sources

UMLS: C0751111
Class: Disease or Syndrome

Score 0.3 or more (82):
ADRA2A, AKT1, ALB, BDNF, CHD2, CHRM1, CHRM2, DDX3X, DNM1, DYRK1A, EEF1A2, ERN1, FOXG1, FLNA, FOLR1, FOS, FOSB, GABRB2, GABRB3, GFAP, GNAO1, GPX1, GRIN2A, GRIN2B, GRM1,
HNRNPU, ILK, KCNH1, KCNQ2, MECP2, MEF2C, NPY, NPY2R, OPRD1, OPRM1, P2RX4, ABCB1, POLG, POMC, PURA, SCN1A, SCN2A, SCN8A, SELENOW, SLC1A1, SLC1A2, SLC1A3, SLC6A1, SLC12A2, SNAP25,
CDKL5, STXBP1, TGFB1, TSC1, TSC2, TXNRD1, UBE3A, VDAC1, VDAC2, SMC1A, SPARCL1, KCNAB2, SYNGAP1, CERT1, STAMBP, WDR45, P2RX2, IQSEC2, CNTNAP2, AUTS2, ANKRD11, SLC4A10, SLC12A5, ARID1B, PCDH19,
ALG13, L2HGDH, ASXL3, STX1B, RAB39B, NEXMIF, HCN1

Score 0.1 to 0.3 (1):
- SLCO1A2 (solute carrier organic anion transporter family member 1A2)
